GO term: mesenchyme migration
Species: Rattus norvegicus
Database: Gene Ontology annotations
Description: The process in which the population of cells that make up a mesenchyme undergo directed movement.
Identifier: GO:0090131
Parent terms: is a tissue migration; part of mesenchyme morphogenesis
Aspect: biological process
Evidence codes: ISO sequence orthology; ISS sequence or structural similarity

Genes annotated directly (1):
- Foxf1 (forkhead box F1): acts upstream of or within, ISO

Genes annotated directly: involved in, ISS (4):
Acta1 Acta2 Actc1 Actg2
